# Tead4 (TEA domain family member 4) (part 3 of 5)

Organism: Mus musculus
Source: UniBind robust binding sites
Method: ChIP-seq peaks with a well-placed motif match, within 1000 bases of a transcription start site; from most of the collection's experiments

Genes with a site, most supported first, continued:
Senp3 Tnfsf13os Tnfsfm13 Tnfsf12 Tmem102 Tmem256 2810408A11Rik Ctdnep1 Elp5 ENSMUSG00000105100 Dlg4 Asgr1 Pelp1 Arrb2 Med11 Cxcl16 Zmynd15 Gltpd2 Gm12317 Med31 4930563E22Rik ENSMUSG00000084599 Ggt6 ENSMUSG00000105756 Ncbp3
Ctns Shpk Aspa Rtn4rl1 Wdr81 Rilp Slc43a2 Mir3971 Myo1c Rflnb Dbil5 Gemin4 Glod4 Mrm3 Timm22 Cpd Slc6a4 Coro6 Ankrd13b Gm11190 Phf12 Rpl23a ENSMUSG00000065676 Gm3948 Pigs
Tmem97 Ksr1 Nf1 Crlf3 ENSMUSG00000109297 Ccl2 Ccl7 Rad51d ENSMUSG00000083161 Slfn14 AA465934 Ap2b1 E230016K23Rik Ccl6 Dusp14 Acaca Lhx1os Znhit3 Chct1 Bcas3os1 Mir5110 Brip1 Brip1os Rnft1 Mir21a
Cltc Dhx40 Ppm1e Rad51c Tex14 Scpep1 Gm11496 Abcc3 Cacna1g Acsf2 Lrrc59 Dlx4 Phospho1 Abi3 Snf8 Snx11 Cdk5rap3 D030028A08Rik Pnpo Cisd3 Pcgf2 Cacnb1 Gm11629 Fbxl20 Thra
Msl1 Krt10 Krt12 Krtap1-5 Krtap2-20 ENSMUSG00000091478 Gm12348 Nkiras2 Stat5b Retreg3 Tubg1 Ezh1 Ramp2 ENSMUSG00000076227 ENSMUSG00000082478 Gm11618 Ifi35 Brca1 Rdm1 ENSMUSG00000065767 ENSMUSG00000065251 4930417O22Rik Tmem101 Lsm12 Slc25a39
Gjc1 2410004I01Rik Spata32 Nsf Gm11661 Gm22000 Tlk2 Snord104 Gm22711 ENSMUSG00000105884 Polg2 C330019F10Rik Apoh ENSMUSG00000099630 Gna13 Gm11696 Fam20a Abca8b Abca8a Abca6 Map2k6 Kcnj2 Sstr2 Cdc42ep4 1700092K14Rik
Gprc5c Cdr2l Slc16a5 Gga3 Mrps7 Mif4gd Caskin2 Unk Trim65 Foxj1 Jmjd6 Mettl23 Mfsd11 Snhg20 ENSMUSG00000088529 Mir6516 Gm11732 Afmid Tk1 Tha1 Socs3 Engase Cbx8 Cbx4 Ccdc40
Tbc1d16 Eif4a3 Rnf213 Gm11766 Aatk Tepsin Ndufaf8 Faap100 Mrpl12 Mcrip1 Arhgdia ENSMUSG00000102881 Npb Pcyt2 Mafg Dcxr Gm11773 Sectm1b Cybc1 Fn3krp Qtgal Rab10 Gm48511 Asxl2 1110002L01Rik
Pfn4 Fam228b Wdcp Ubxn2a Klhl29 Gm48076 Sdc1 ENSMUSG00000096940 1700022H16Rik Rad51ap2 Cyria ENSMUSG00000113283 Mir6387 Gm49326 Asap2 Adam17 Gm49586 Ywhaq Gm4419 Taf1b Cys1 Mboat2 2900060N12Rik Gm47733 Rsad2
Rnaseh1 Eipr1 Sh3yl1 Bcap29 Gm19056 Gm18622 Gm16267 Atxn7l1 Snx13 Gm25438 Crppa ENSMUSG00000091007 ENSMUSG00000113933 Dock4 Zfp277 Lrrn3 Gm47431 Gm10465 Baz1a Gm20403 Gm24296 Mettl28 Srp54a ENSMUSG00000112348 Gm25917
Gm19990 Pax9 Slc25a21 Trappc6b Klhl28 Gm31447 L2hgdh Dmac2l Sav1 Tmx1 Arid4a Tomm20l Timm9 2700049A03Rik 4930404H11Rik Gm47556 Gm7985 Lrrc9 Pcnx4 Dhrs7l Ppm1a Zbtb25 Churc1 Max Gphn
Gm48226 9430078K24Rik Zfp36l1 ENSMUSG00000097729 Gm47767 Dcaf5 Erh Slc39a9 Susd6 Gm47941 Slc10a1 Smoc1 Ttc9 Rbm25 Acot3 Gm40474 ENSMUSG00000113776 Ptgr2 Fam161b Coq6 Entpd5 Eif2b2 Mlh3 ENSMUSG00000098423 Gm8504
Gm48873 Tshr Cep128 Flrt2 Spata7 Zc3h14 3300002A11Rik Efcab11 Tdp1 Kcnk13 Psmc1 Calm1 Gm49703 Gm48771 Ppp4r3a D130020L05Rik Atxn3 Itpk1 Otub2 Serpina1b Serpina1d Serpina11 Serpina3h Serpina3m Serpina3n
ENSMUSG00000021101 Tcl1b3 Gm27528 Cinp Gm48632 Cdc42bpb Mark3 2810029C07Rik Atp5mj ENSMUSG00000097476 Tex22 ENSMUSG00000091087 Rapgef5 Gdi2 Akr1c14 Akr1c19 Akr1c12 Akr1c6 Akr1c20 ENSMUSG00000080562 Wdr37 ENSMUSG00000113543 Gm8784 Psma2 Mrpl32
B230303A05Rik Mplkip Sugct Rala ENSMUSG00000113528 Vps41 Stard3nl Gm42683 Zscan12 Zkscan4 Zkscan8 H2ac14-ps ENSMUSG00000105238 H2bc14 H3c11 H2bc22 H2ac22 ENSMUSG00000106281 Zfp184 Gm11280 H4c9 Vmn1r-ps128 ENSMUSG00000105109 H2bc4 H2ac6
Hfe Carmil1 Gm11344 Gpld1 Cdkal1 Gm11365 Dusp22 Exoc2 ENSMUSG00000056257 Gm11382 Serpinb6b Serpinb9d Gm6093 Gm47916 Tubb2b Gm48703 Rpp40 Gm48746 ENSMUSG00000100022 ENSMUSG00000114665 Gm46411 ENSMUSG00000098481 Dsp Txndc5 Slc35b3
ENSMUSG00000096932 Gm47348 Tfap2a Nedd9 Tmem170b Gm10790 ENSMUSG00000100071 Edn1 Sirt5 Mcur1 Gm33195 Jarid2 5033430I15Rik Atxn1 ENSMUSG00000062282 Fam8a1 Gm24620 Dek ENSMUSG00000114681 4931429P17Rik Phf2 ENSMUSG00000086889 Ippk Aspn Iars1
ENSMUSG00000113888 Gm22806 Secisbp2 Gm26651 Gm37872 Auh Rnf44 Zfp346 Lman2 F12 Grk6 Dok3 Txndc15 Pcbd2 Slc25a48 Klhl3 1700066J03Rik Hnrnpk Rmi1 Rpl13-ps2 Golm1 4930486L24Rik Ptch1 Ercc6l2 Gm47513
Zfp712 ENSMUSG00000114516 Zfp708 Zfp759 Rsl1 Krabd5 4930525G20Rik Srd5a1 Nsun2 ENSMUSG00000113909 Tppp Gm15912 Sdha Ccdc127 Gm47469 Erap1 Gpr150 Slf1 2210408I21Rik ENSMUSG00000089827 ENSMUSG00000114554 Cox7c Edil3 Tmem167 Xrcc4
Fam151b Tent2 Arsb Gm47210 Gm15907 Scamp1 Aggf1 Iqgap2 Gm48133 Fam169a ENSMUSG00000114425 ENSMUSG00000114348 2310005E17Rik Gm37425 ENSMUSG00000114689 Fcho2 Tnpo1 Map1b Bdp1 Marveld2 Ccdc125 Kdg4 Ppwd1 Cenpk ENSMUSG00000084860
ENSMUSG00000042590 Smim15 Depdc1b ENSMUSG00000090358 Plk2 Gpbp1 Slc38a9 Arl15 Ndufs4 Mocs2 Gm10734 Gm26349 Zbtb35 Cfap20dc 4930455B14Rik Fhit ENSMUSG00000089785 Cep15 Gm49355 Thoc7 Rarb Gm48162 Gm48312 Saysd1 Mrps16
Synpo2l Plau Comtd1 A430057M04Rik Ppif Slmap Dennd6a Hesx1 ENSMUSG00000114553 Sfmbt1 Itih4 Nt5dc2 Eaf1 Mettl6 Hacl1 Btd Gm49387 Ankrd28 Ogdhl Ercc6 ENSMUSG00000115431 Ldb3 Wapl ENSMUSG00000115007 Ccser2
Mbl1 ENSMUSG00000089901 Fermt2 Gm49123 Gm15218 Gm15222 Cnih1 Gm48933 Mapk1ip1l Gm49189 Atg14 ENSMUSG00000115571 Gm49302 Gm49310 Armh4 Gm37194 Tlr11 Gm49342 Pnp Ndrg2 Gm49076 Arhgef40 Or5au1 Supt16 ENSMUSG00000097533
Trav14-1 Trav13-2 Gm43434 Traj26 Traj25 Traj24 Traj23 Slc7a7 Acin1 1700123O20Rik Ap1g2 Tm9sf1 Gm49747 Mdp1 Cbln3 Khnyn Gm48925 Mcpt8 Gm16573 2410022M11Rik Cryl1 Gm33472 Cdadc1 Nup58 Tnfrsf19
Trim13 Gm37820 Gm5802 ENSMUSG00000114571 Fam124a Fbxo16 Zfp395 Gulo Dpysl2 Gm5464 Ppp2r2a Gm20667 ENSMUSG00000114621 Stc1 ENSMUSG00000114833 Nudt18 Dmtn Htr2a Lrch1 Gtf2f2 Gm30246 Dnajc15 Tdrd3 Bora Mzt1
Gm41231 Cln5 ENSMUSG00000115762 Gpr180 Abcc4 Dzip1 Selenop C6 Card6 Ptger4 Gm49093 Gm20957 Gm16311 C9 Rictor Osmr Nipbl Ranbp3l Nadk2 Ugt3a2 Prlr Dnajc21 Gm29742 Rxfp3 Gm48996
Retreg1 Fbxl7 ENSMUSG00000087836 Cmbl Cct5 Atpsckmt Cpq Gm49091 Stk3 Gm48961 Cox6c Fbxo43 Polr2k Ankrd46 Gm26766 Gm35248 Mir6951 Gm49097 ENSMUSG00000084562 Abra ENSMUSG00000097805 Emc2 Gm10373 ENSMUSG00000114976 Trps1
Med30 ENSMUSG00000115761 Enpp2 Taf2 Zhx2 Gm16006 ENSMUSG00000047807 Fam91a1 Rnf139 Gm49356 Ndufb9 Tatdn1 Trib1 Phf20l1 Gm17035 ENSMUSG00000091412 ENSMUSG00000093387 4933427E11Rik Gm17189 ENSMUSG00000101132 Gm37042 ENSMUSG00000100287 Ly6g2 Gm3454 ENSMUSG00000102028
9030619P08Rik ENSMUSG00000099034 Gm9568 Eef1d Tigd5 Scrib Smpd5 Exosc4 Mroh1 Hsf1 Bop1 Scrt1 Slc33a2 Rpl8 Gm26329 Gm36738 Lgals1 ENSMUSG00000116287 Slc16a8 Lgals1-ps2 Csnk1e Dnal4 Nptxr Apobec3 Snord83b
Adsl 4930483J18Rik 8430426J06Rik Xpnpep3 St13 Gm17597 Gm49502 Smim45 Cyp2d11 ENSMUSG00000098677 Cyp2d10 ENSMUSG00000098722 Gm19267 Gm49421 Cyp2d38-ps Cyp2d40 Rrp7a Poldip3 Rnu12 Gm49463 A4galt ENSMUSG00000116416 Tspo Phf21b Atxn10
Lncppara Mirlet7c-2 Ttc38 Gtse1 Gm49548 ENSMUSG00000093394 Selenoo Tymp Rabl2 Alg10 Mir7648 Kif21a Lrrk2 ENSMUSG00000116190 Twf1 Gm38144 Slc38a4 Pced1b Amigo2 Pfkm Rnd1 Gm34152 Gm49442 Lmbr1l Troap
Gm34284 Gm49494 Gm49495 ENSMUSG00000116311 ENSMUSG00000084688 Pou6f1 Cela1 Acvr1b AU021063 Krt80 Krt4 Krt79 Soat2 Zfp740 Pfdn5 Myg1 Gm4544 Mir688 Gm37322 Naa60 Gm20695 ENSMUSG00000005983 Ift38 ENSMUSG00000103481 Nlrc3
Hmox2 Ubald1 Anks3 Dnaaf8 Abat Snn Txndc11 Gspt1 Mir1945 Snx29 Bfar Pphln1-ps1 Pla2g10 A930007A09Rik Rrn3 Mir484 Nde1 Abcc1 ENSMUSG00000077350 ENSMUSG00000116676 Gm49595 Ypel1 Ppil2 Sdf2l1 Ube2l3
Crkl Dgcr2 Gm20518 AA914427 Ranbp1 B3gnt5 Abcc5 Polr2h Ehhadh Mir8095 ENSMUSG00000116996 Rtp4 Gm45338 Mir28a Il1rap Ccdc50 Cpn2 Zdhhc19 Lmln E130310I04Rik Sec22a Pdia5 Hspbap1 Parp14 Gm49653
Iqcb1 Golgb1 Gm49599 Rabl3 Gtf2e1 Nr1i2 Pla1a Poglut1 Tmem39a Arhgap31 4932412D23Rik Gm19522 Zbtb20 Spice1 Abhd10 Cip2a Ift57 Cd47 Cep97 Abi3bp ENSMUSG00000097876 Tbc1d23 Filip1l Chmp2b Nrip1
Gm30726 Mir155hg Mrpl39 Gm49228 App Gm2541 Gm32624 Usp16 ENSMUSG00000055972 Scaf4 Urb1 Synj1 Paxbp1 4931406G06Rik Epcip Ifnar2 Mir6367 Gart Mir802 1700029J03Rik Cbr3 Cldn14 Pigp 1600002D24Rik Psmg1
Brwd1 ENSMUSG00000117289 Get1 Igsf5 Gm49948 Pcp4 Tmprss2 Ripk4 A630089N07Rik Arid1b Tmem242 ENSMUSG00000116644 Fndc1 T2 Agpat4 Slc22a1 ENSMUSG00000101639 1600012H06Rik Fam120b Gm5165 Zfp160 Zfp948 Gm10226 Zfp760 Zfp229
Zfp994 Zfp946 Tnfrsf12a Gm53023 Flywch2 Kctd5 ENSMUSG00000085185 Ntn3 E4f1 Traf7 Snord60 Rab26os Msrb1 Meiob Igfals Nubp2 Spsb3 Tsr3 Gnptg Lmf1 Wdr24 Mcrip2 Mettl26 Capn15 Decr2
Mrpl28 Gm50274 Ggnbp1 Lemd2 Gm49773 Ilrun Snrpc Rpl10a Gm49889 ENSMUSG00000088022 ENSMUSG00000117084 ENSMUSG00000066170 ENSMUSG00000097714 Clpsl2 Mapk14 Gm49864 Stk38 Pi16 Mtch1 ENSMUSG00000117575 Gm50250 Gm15318 Slc37a1 ENSMUSG00000118295 Gm50103
Cbs Pdxk-ps Notch3 Cyp4f13 Zfp952 Angptl4 Daxx Zbtb22 H2-K1 Col11a2 Ager Cfb Ehmt2 ENSMUSG00000096022 Csnk2b Gpank1 D17H6S53E Gm20522 Atp6v1g2 Nfkbil1 H2-D1 H2-Q2 Flot1 Atat1 H2-T23
H2-T10 ENSMUSG00000092277 Rpp21 Trim15 Ppp1r11 H2-M3 ENSMUSG00000092556 H2-M2 Gm18522 Adgrf1 Rcan2 Enpp4 Clic5 Cdc5l B230354K17Rik Spats1 Gm17080 Gm41584 Vegfa Rsph9 Gtpbp2 Zfp318 Mrpl2 Klc4 Mea1
Klhdc3 Cnpy3 Pex39 Bicral Apobec2 Tbc1d5 Efhb Kat2b Sgo1 Sult1c2 Adgre4 Zfp119b Stap2 Sh3gl1 Hdgfl2 Plin4 Safb2 Safb Micos13 Lonp1 Rfx2 Tmem232 ENSMUSG00000117335 Washc1 Ddx11
Mtcl1 Zbtb14 ENSMUSG00000117069 ENSMUSG00000097282 Gm18738 Spdyaos Clip4 Lclat1 Gm49880 Gm31235 Dpy30 Qpct Cyp1b1 Gm37555 Gm49985 Galm ENSMUSG00000054957 Gm29052 Cox7a2l ENSMUSG00000117446 Gm19696 Gm24492 Ppm1b 1110020A21Rik Slc3a1
Gm30117 ENSMUSG00000117566 Mettl4 2700099C18Rik Gm1976 Crem Gm50091 Svil ENSMUSG00000063087 Wac ENSMUSG00000117505 Fzd8 Thoc1 Greb1l Snrpd1 Mib1 Gm50069 Gprasp3 4933424G05Rik Aqp4 Dsg2 B4galt6 Rnf125 Garem1 Mapre2
ENSMUSG00000086287 Rprd1a Mocos Tpgs2 AW554918 Slc25a46 ENSMUSG00000092124 Polr2d Gm26533 Map3k2 Reep5 Pkd2l2 Brd8 Kif20a Fam53c Kdm3b Hspa9 Spata24 Gm50318 Ube2d2a Pura Hbegf Wdr55 Hars1 Hars2
ENSMUSG00000065145 Taf7 3222401L13Rik ENSMUSG00000103081 Arap3 Ndfip1 Arhgap26 Gm15334 ENSMUSG00000118117 Gm50395 Tcerg1 Scgb3a2 A930012L18Rik Ythdc2 Pggt1b ENSMUSG00000046487 Tmed7 Cdo1 Hsd17b4 Ftmt Srfbp1 Lox Snx24 Ccdc192 1700066O22Rik
ENSMUSG00000086607 Chsy3 Hmgxb3 ENSMUSG00000093026 Mir378a Pcyox1l Gm37774 Adrb2 Gm9949 Spink13 Onecut2 Fech ENSMUSG00000118163 Oacyl Sec11c Lman1 Impa2 Cep76 Ptpn2 ENSMUSG00000117889 Elac1 Me2 Rpl17 Snord58b Gm10532
Zbtb7c Ier3ip1 ENSMUSG00000117732 Katnal2 Ark2n ENSMUSG00000056682 Gm50347 ENSMUSG00000117888 Gm30889 Tshz1 Cndp1 Gm45871 Tesmin Tcirg1 Ndufs8 ENSMUSG00000024869 Gm16312 Nudt8 4833408A19Rik Ndufv1 Gstp3 Pitpnm1 Coro1b ENSMUSG00000097233 Gm50251
ENSMUSG00000093346 Pold4 Syt12 Pcx Rce1 Rbm4b B4gat1 Gm50388 Cd248 Klc2 ENSMUSG00000117710 Ap5b1 Frmd8 Mrpl49 Fau Sac3d1 Ppp2r5b Gm50198 Plcb3 Cox8a Gm17227 Zfta Plaat3 Slc22a26 Slc22a27
Slc22a29 ENSMUSG00000118280 Ints5 Ganab Eml3 Rom1 Ahnak Fads1 Tmem216 Ddb1 Tkfc Vwce A430093F15Rik Cd6 Tmem132a Tmem109 Ms4a6b ENSMUSG00000100529 Ms4a4d Fam111a Glyat C730002L08Rik ENSMUSG00000118047 Zfand5 Cemip2
Apba1 Dock8 Gm9895 Jak2 Ermp1 Brd10 Gm50373 Sgms1os1 ENSMUSG00000118168 Gm50239 Gm50116 Gm25611 ENSMUSG00000117990 Tnks2 Fgfbp3 Hhex Gm38345 Myof Cyp2c39 Cyp2c67 ENSMUSG00000114796 Arhgap19 Pgam1 Marveld1 Chuk
Cwf19l1 Slf2 Sema4g Armh3 4930505N22Rik Pitx3 Cuedc2 Cyp17a1 As3mt Pdcd11 Atp5mk Gm26085 ENSMUSG00000118369 Gm16298 Zdhhc6 Vti1a Gm22271 Casp7 Vwa2 Trub1 Atrnl1 Shtn1 Dennd10 Zfp950 Meig1
Dclre1c Cdnf Msantd7 Hspa14 Mcm10 Camk1d Proser2 A230108P19Rik Gm13219 Gata3 Itih2 Mir297a-4 Mir466l Mir669i ENSMUSG00000080686 Gm37520 Gm13293 8030442B05Rik Gm37975 Il15ra Rsu1 Gm13270 Trdmt1 Plxdc2 Skida1
Mllt10 Bmi1 Spopl Il1rn Dph7 Pnpla7 Nsmf ENSMUSG00000092845 Entpd8 Ndor1 Tmem203 C8g Traf2 Dnlz ENSMUSG00000086779 Snhg7os Cacfd1 ENSMUSG00000085766 Ddx31 Gtf3c4 Cfap77 Ttf1 Rapgef1 Odf2 Set
Nup188 Dolk Dolpp1 Gm16323 Fnbp1 Lcn2 Ptges2 Gm13412 Dpm2 Cdk9 Mir2861 Mir3960 Garnl3 Zbtb43 Gapvd1 Cutal Rab14 Lhx6 Mrrf Rbm18 ENSMUSG00000081496 Or5c1 Gpr21 Kynu Zeb2os
ENSMUSG00000098566 ENSMUSG00000100135 ENSMUSG00000087040 Mir195b Gm13572 Baz2b ENSMUSG00000086603 Marchf7 Cd302 Pla2r1 Psmd14 Ifih1 Gca Cobll1 ENSMUSG00000086881 Nostrin Ssb Mettl5 ENSMUSG00000085735 Dcaf17 Mettl8 Metap1d Gm13746 Sp3os Ola1
Scrn3 Cirsr Gpr155 ENSMUSG00000087176 Hoxd10 ENSMUSG00000052371 Hoxd3 ENSMUSG00000086813 Ttn Dnajc10 ENSMUSG00000082494 Itgav Calcrl Selenoh Slc43a1 ENSMUSG00000085135 Or4c52 Agbl2 Rapsn Ddb2 Arhgap1 Dgkz Phf21a Large2 Pex16
Cry2 Ehf Gm13878 Fbxo3 4931422A03Rik Cd59a Tcp11l1 Eif3m Them7 Elp4 Immp1l Arl14ep Kif18a Bdnf Lin7c Bbox1 Fibin Or4g7 Grem1 Aqr Dph6 Gm13972 ENSMUSG00000103562 Fam98b Gm28183
Gm36979 Pak6 Chst14 Gchfr Chp1 Exd1 Ndufaf1 Ltk Mga Ccndbp1 Ppip5k1 Ell3 Frmd5 Trim69 Slc28a2 ENSMUSG00000081219 Fbn1 Shc4 Eid1 Cops2 Dtwd1 Fam227b Usp8 Ap4e1 Itpripl1
Ciao1 Tmem127 Stard7 ENSMUSG00000103957 Kcnip3 Ttl ENSMUSG00000087151 Chchd5 ENSMUSG00000103532 Slc20a1 Snord110 Idh3b Mrps26 4930473A02Rik Ddrgk1 ENSMUSG00000082044 Rassf2 Gm38455 Lrrn4 Mkks Slx4ip Gm56450 ENSMUSG00000085504 Flrt3 ENSMUSG00000086450
Kif16b Kif16bos ENSMUSG00000080711 Snx5 Mgme1 Polr3f Dzank1 Smim26 Gm11763 Xrn2 ENSMUSG00000098763 Nxt1 3300002I08Rik Zfp442 Apmap Entpd6 Pygb Abhd12 Nanp Nsfl1c Angpt4 Fam110a Tbc1d20 Mcts2 Tpx2
Ttll9 Pofut1 Bpifb5 Eif2s2 Gss ENSMUSG00000085010 Cnbd2 Scand1 Epb41l1 Myl9 ENSMUSG00000074629 Ndrg3 Dsn1 Ctnnbl1 Tgm2 Snhg17 Ralgapb Ppp1r16b Gm16751 Srsf6 Ift52 Oser1 ENSMUSG00000099632 Pkig ENSMUSG00000087129
Ywhab Matn4 Gm14302 Gm20458 Dbndd2 Pigt Acot8 Zswim3 Eya2 Ncoa3 Gm11464 Stau1 Ptgis Slc9a8 Ube2v1 Adnp Nfatc2 Atp9a Rbm38 ENSMUSG00000087382 Atp5f1e Prelid3b Gm14616 Taf4 4921531C22Rik
Psma7 Ss18l1 Osbpl2 Slco4a1 Slc17a9 Arfgap1 Gmeb2 Rtel1 Zgpat Arfrp1 Dnajc5 Gm23592 Zc2hc1a Slc10a5 Gm38303 Lrrcc1 Ca3 Gm43834 Mtfr1 Trim55 Gm37523 Slc2a2 Kcnmb3 Ttc14 Ccdc39
Gm43077 Dnajc19 Gm21388 Dcun1d1 Mccc1 Mccc1os Mir7009 Bltp1 Fgf2 Gm42753 6430590A07Rik Gm22043 Gm6069 Gm38128 Slc7a11 Gm37843 4930577N17Rik Ndufc1 Gm20402 Cog6 Gm5641 Igsf10 Gm38186 Aadac P2ry1
ENSMUSG00000102564 Gmps Gm5847 Lekr1 Ccnl1 Gm37305 ENSMUSG00000103641 Ptx3 Gfm1 Rarres1 Ift80 Smc4 Trim59 Sptssb Gm20754 Rapgef2 Fnip2 4930589L23Rik Tmem144 Tdo2 Lrat Rbm46os Fga Tmem131l Fbxw7
Cd1d1 Arhgef11 ENSMUSG00000093230 Prcc Gpatch4 1700113A16Rik Tmem79 Slc25a44 Khdc4 Gm43714 ENSMUSG00000105204 Slc50a1 Zbtb7b Adar Ltap1 Ubap2l Gm53012 Ilf2 S100a13 S100a1 S100a16 Gm37752 Tdrkh ENSMUSG00000097515 Gm42463
Mrpl9 Oaz3 Tuft1 ENSMUSG00000085250 Selenbp2 Rfx5 Pi4kb Psmd4 Lysmd1 Scnm1 Cdc42se1 Mllt11 Anxa9 Cers2 ENSMUSG00000093424 Setdb1 Mir7014 Tars2 Mrps21 C920021L13Rik Aph1a Sf3b4 ENSMUSG00000097204 H2ac19 ENSMUSG00000106587
H3c13 ENSMUSG00000095701 ENSMUSG00000097299 ENSMUSG00000097539 6330549D23Rik Pdzk1 Gphr Gja5 Acp6 Chd1l Gm43075 Pde4dip Hmgcs2 Gm12400 Tent5c ENSMUSG00000053957 Ptgfrn Gm42679 Csde1 Nras Dennd2c Gm27024 Trim33 Gm42702 ENSMUSG00000104973
Gm24223 Dennd2d Dram2 Cept1 Gstm6 ENSMUSG00000089664 ENSMUSG00000049231 Gnai3 Atxn7l2 Cfap276 Stxbp3 Slc25a24 Gm19391 Sass6 Trmt13 Slc72a1 ENSMUSG00000106125 Dpyd Rwdd3 Slc44a3 A530020G20Rik Gm43823 Abcd3 Usp53 Sec24d
ENSMUSG00000105784 Snora24 ENSMUSG00000104960 Ndst3 Gm25501 Alpk1 Tifa Gm42629 Casp6 Sec24b Lef1 Cyp2u1 ENSMUSG00000097761 Gimd1 Aimp1 Tbck ENSMUSG00000106230 Gm23196 Tet2 Gm42567 Gm30484 Cxxc4 Slc39a8 Dnajb14 Lamtor3
Gm43689 Mttp Gm16559 Adh6-ps1 Adh4 Bmpr1b Pdlim5 Gbp5 Gbp7 Gm24457 Gm42704 Gm42705 Selenof Hs2st1 Gm43408 Ssx2ip Adgrl2 Gm42647 Ptgfr Gm2939 Miga1 AI115009 St6galnac3 ENSMUSG00000065463 1810013D15Rik
Ankrd13c Srsf11 Lrrc40 Gm43362 Tmem68 Tgs1 Rps20 Gm24016 Sdr16c5 Sdcbp Nsmaf Ca8 Rab2a Cfap418 ENSMUSG00000106355 Plekhf2 Ndufaf6 Ints8 Dpy19l4 ENSMUSG00000086103 Pdp1 1700123M08Rik Cibar1 Tmem64 Decr1
Wwp1 ENSMUSG00000086071 Ggh Nkain3 Pnisr ENSMUSG00000083376 Ufl1 Epha7 Gm11916 Bach2os Pm20d2 Ubap2 Enho Rpp25l Sigmar1 Il11ra1 Rusc2 Tesk1 Reck Polr1e Tomm5 Frmpd1 Trmt10b Exosc3 Shb
ENSMUSG00000085876 Ncbp1 Tstd2 Alg2 Sec61b Stx17 Cavin4 Acnat2 Rnf20 4930522O17Rik Fktn Tmem38b ENSMUSG00000082613 ENSMUSG00000073846 ENSMUSG00000089286 Lpar1 Ecpas Hsdl2 Snx30 Mup-ps20 Fkbp15 Rnf183 Mir455 Orm1 Tnfsf15
Trim32 Tle1 Dmac1 ENSMUSG00000089338 Focad Wincr1 Gm12602 Cdkn2b ENSMUSG00000098669 Tusc1 Caap1 Ift74 ENSMUSG00000085835 Hook1 9530080O11Rik Cyp2j6 Cyp2j9 Cyp2j5 Gm12852 Itgb3bp ENSMUSG00000086385 Dynlt5 Gm12718 C8b Pcsk9
Dhcr24 Dio1 Cpt2 Zyg11b Gm12737 Gm12741 Kti12 Osbpl9 Tal1 Atpaf1 Lrrc41 Uqcrh ENSMUSG00000028698 Ipp ENSMUSG00000098491 Urod Atp6v0b Med8 Szt2 Ebna1bp2 Cfap57 Zfp691 Ccdc30 Hivep3 Foxo6
Scmh1 Cited4 Cap1 ENSMUSG00000081528 Akirin1 Utp11 Dnali1 Snip1 2610028E06Rik Stk40 Ago4 5730409E04Rik Gjb4 Zscan20 Tlr12 Sync Zbtb8a Tssk3 Fam229a Mir8119 Tmem234 Eif3i Zcchc17 Snrnp40 Pum1
Trnau1ap Sesn2 Gm12981 Smpdl3b Ppp1r8 Tmem222 Gpn2 Ubxn11 Zfp593 Pdik1l Mtfr1l ENSMUSG00000085002 Srrm1 Hmgcl Lypla2 Asap3 Ephb2 Gm13010 Rap1gap Rap1gapos Eif4g3 Ddost Cda Ubxn10 Mrto4
Emc1 Aldh4a1 Rcc2 Fbxo42 Fblim1 Ddi2 Gm13062 Pdpn Pramel12 Vps13d Tnfrsf1b Gm13230 Zfp989 Mad2l2 Masp2 Slc25a33 Gm16188 ENSMUSG00000082140 ENSMUSG00000085787 Vamp3 Thap3 Zbtb48 Gnb1 Ube2j2 Gm16008
AW011738 Plekhn1 Fam133b Gm43017 Pex1 Rbm48 Gatad1 Krit1 Ankib1 Gtpbp10 Steap1 ENSMUSG00000086528 Abcb1a ENSMUSG00000114430 Tmem243 A630072M18Rik Gm22490 Armc10 Fbxl13 Reln Gm43058 Snhg26 Fastk Asb10 Crygn
ENSMUSG00000089475 Prkag2os2 Prkag2os1 2900005J15Rik ENSMUSG00000088842 Galnt11 ENSMUSG00000092344 Dpp6 Rnf32 Ube3c Tyms Hadha Hadhb Mir1960 Tmem214 Trim54 Gckr Plb1 Pisd Depdc5 Spon2 Ctbp1 Mxd4 Add1 Mir7036b
Hgfac Trmt44 Ablim2 Mrfap1 Wfs1 Evc2 ENSMUSG00000107193 Gm42983 D5Ertd615e ENSMUSG00000105442 Dhx15 9230114K14Rik Sod3 Gm43685 Zcchc4 Sel1l3 Smim20 ENSMUSG00000077696 Rbpj Pcdh7 Arap2 Pgcka1 Tbc1d1 C030018K13Rik Gm43837
Klf3 Tmem156 Klb Lias Rpl9 Gm42725 Gm43280 Gm43281 Gm42466 Atp8a1 Gm5108 Tec Fryl Ociad2 Fip1l1 ENSMUSG00000106756 Srd5a3 Ugt2b34 Ugt2b1 Ugt2a3 Sult1b1 Gm43368 Gm6366 Adamts3 Cox18
Alb Afp Rassf6 Gm19619 Cxcl9 Gm2673 Mir6415 Fam47e Cnot6l Mrpl1 Gm42604 Bmp2k ENSMUSG00000089062 Abraxas1 Gm43514 Gm42793 Gbp9 Gbp11 Gm26519 Gm32921 Glmn Rpap2 Gm43592 Rpl5 Tmed5
Dgkq Idua Slc26a1 Ankle2 ENSMUSG00000104970 Pole Pxmp2 Chek2 Hscb Ttc28 Mn1 Tfip11 Lhfpl7 Coro1c Ung Tchp Gm57857 2210016L21Rik Sppl3 Acads Mlec Triap1 Gatc Cox6a1 ENSMUSG00000107288
ENSMUSG00000094377 ENSMUSG00000096243 ENSMUSG00000086849 Rplp0 Rfc5 ENSMUSG00000086075 ENSMUSG00000098072 Fbxw8 Gm43788 Rbm19 Naa25 Gm42748 Tctn1 Vps29 Rad9b Anapc7 Atp2a2 Camkk2 Gm43684 Kdm2b A930024E05Rik Orai1 ENSMUSG00000106555 Gm38102 Denr
Vps37b Abcb9 Pitpnm2os2 Rilpl2 Gtf2h3 Eif2b1 Atp6v0a2 Stx2 Septin14 Mrps17 Phkg1 Ndufa12-ps Gm6598 Rcc1l B230377A18Rik Rfc2 Tbl2 Styxl1 Mdh2 ENSMUSG00000085026 Sh2b2 Tfr2 ENSMUSG00000029720 Fbxo24 Mepce
Cyp3a13 Zfp157 Zfp68 Gm42815 Mir339 Chlsn Mad1l1 Gna12 Foxk1 Ap5z1 Wipi2 ENSMUSG00000105714 Daglb Fam220a Smim10l3 Lmtk2 Tecpr1 Gm43267 Dmrt1i Trrap Ptcd1 Cpsf4 ENSMUSG00000104895 Gm34333 Gtf3a
ENSMUSG00000106899 2210417A02Rik Gm42788 Gm15997 Fry Gm43598 ENSMUSG00000106692 Gm43129 Gm42642 Gng11 Pon1 Asb4 Rnps1-ps Ica1 Phf14 Foxp2 Gm36503 Tfec Gm26738 Cped1 Arf5 Tspan33 Smkr-ps Nrf1 Ube2h
1700095J07Rik Mkln1os Gm42895 Gm1401 ENSMUSG00000087613 Akr1b10 Akr1b7 Gm13860 ENSMUSG00000060411 Agbl3 Ptn Gm7463 Gm23010 Slc37a3 Mkrn1 Gm10244 Braf Ssbp1 2010310C07Rik Tas2r126 Tcaf2 Arhgef5 Gm44731 Cntnap2 ENSMUSG00000052241
Rny1 Zfp282 Zfp746 Zfp775 ENSMUSG00000108117 Gimap9 Aoc1 Gsdme Osbpl3 Mir148a ENSMUSG00000085412 9130019P16Rik Wipf3 Plekha8 Znrf2 Mindy4 Kbtbd2 ENSMUSG00000108080 Lancl2 Gm44016 ENSMUSG00000107960 Tigd2 Smarcad1 E230016M11Rik Gm42889
Gm22425 Igkv14-130 Gm43170 Igkv4-65 ENSMUSG00000105323 ENSMUSG00000106213 Rpia Rmnd5a Mrpl35 St3gal5 Gm29438 Atoh8 Capg Tgoln1 ENSMUSG00000072999 Gm44202 Dqx1 ENSMUSG00000079511 Ccdc142 Mogs 1700003E16Rik Wdr54 Mob1a Gm21284 Tex261
Paip2b Gm44127 Spr Sfxn5 Alms1 Tprkb Timcc Pcyox1 Snrnp27 Bmp10 ENSMUSG00000108120 Rab43 Hmces Gm26636 Rpn1 Klf15 Xpc Lsm3 Gm45217 Prickle2 Gm44181 Gm7812 Lrig1 4930511E03Rik Suclg2
Tmf1 Lmod3 ENSMUSG00000107558 Gm44107 Shq1 Ppp4r2 Pdzrn3 Gm44169 Gm44101 Bhlhe40 0610040F04Rik Lmcd1 Thumpd3 Gm43868 Gm43928 Emc3 Fancd2 Tatdn2 Mkrn2 Tmem40 Efcab12 Zfand4 Mir7043 Gm43863 Fbxl14
Rad52 ENSMUSG00000097831 Hdhd5 Cecr2 Usp18 Gm43934 Mug1 Gm16556 Necap1 Pex5 Ptpn6 Grcc10 Rnu7 Tpi1 Gpr162 Ptms Mlf2 Zfp384 Gapdh Mir8113 Tnfrsf1a Plekhg6 ENSMUSG00000101191 Tigar 4921513H07Rik
ENSMUSG00000056771 Rhno1 Clec2d Magohb Gm44958 Ybx3 Smim10l1 Gm17088 ENSMUSG00000108263 Bcl2l14 2810454H06Rik Cdkn1b Ddx47 Plbd1 H2aj ENSMUSG00000105415 Pde6h Rerg Strap Dera ENSMUSG00000108147 Pik3c2g Plekha5 ENSMUSG00000080921 Gm30784
Ldhb Gm7457 ENSMUSG00000087302 Sox5os3 Etfrf1 Dnai7 Rassf8 Gm44086 Stk38l ENSMUSG00000107964 Ergic2 4732416N19Rik Gm17216 Sinhcaf Etfbkmt Nlrp12 Ppp1r12c Hspbp1 Tmem238 Rpl28 Ube2s Isoc2b Isoc2a Zfp524 Fiz1
Gm44973 U2af2 Gm45133 Gm45069 Zfp667 Zfp28 ENSMUSG00000098900 Clcn4 Mir5620 Zfp551 1810019N24Rik Zfp324 Zfp446 Ube2m Mzf1 Sult2a8 Obox4-ps1 Obox4-ps2 Arhgap35 Psg16 Mypop Sympk Foxa3 Opa3 Ercc1
Trappc6a Bloc1s3 Ppp1r37 Relb Clptm1 Apoc2 Apoc4 Apoc2l Apoc1 Tomm40 Lncob1 Cblc Gm16184 Igsf23 Zfp114 Zfp109 ENSMUSG00000118562 Smg9 ENSMUSG00000108787 Rps19 Arhgef1 Zfp574 Dedd2 ENSMUSG00000108523 Erf
Pafah1b3 Dmac2 B9d2 Hnrnpul1 Cyp2g1 Gm44641 ENSMUSG00000084974 Map3k10 Fbl ENSMUSG00000109015 Rps16 Paf1 Med29 Fbxo27 Fbxo17 Yif1b Zfp84 Zfp383 Zfp260 Capns1 1700020L13Rik Wdr62 ENSMUSG00000109509 Rbm42 Gapdhs
Hamp Fxyd1 Pdcd2l ENSMUSG00000086184 Cebpg ENSMUSG00000108333 ENSMUSG00000093153 ENSMUSG00000108575 Gpatch1 Rhpn2 Nudt19 ENSMUSG00000097509 Ankrd27 Rgs9bp Uri1 Zfp939 ENSMUSG00000046372 Zfp619 Gm33989 AI987944 Gm17102 Zfp788 Gm44816 Zfp175 Klk1b4
Emc10 Garin5a Mybpc2 Irf3 Bcl2l12 Nosip Prrg2 Fcgrt Rpl13a Ftl1 Bax Tulp2 Gm45808 Nucb1 Hsd17b14 0610005C13Rik ENSMUSG00000109632 Kdelr1 Tmem143 Syngr4 Emp3 Abcc6 Gm45629 Saa4 ENSMUSG00000087298
Gm2788 Gas2 Tubgcp5 Nipa2 ENSMUSG00000087178 Herc2 Gm34121 Ndn Peg12 Tm2d3 Pcsk6 Gm20684 Snrpa1 Selenos Gm45081 Adamts17 ENSMUSG00000099853 Mctp2 Rgma Gm44758 Chd2 ENSMUSG00000087896 Klhl25 Mfge8 Anpep
Arpin Idh2 Rccd1 Whamm Tm6sf1 Gm45014 Gm45867 Gm22177 Fah 2610206C17Rik Ctsc Gm44996 Gm45220 Ccdc90b Gm45199 Gm45200 Tenm4 Gm15413 Gm44633 Rsf1os1 Aqp11 Omp Capn5 ENSMUSG00000097749 Emsy
ENSMUSG00000109559 Xrra1 Spcs2 Pgm2l1 Gm34821 Coa4 P2ry2 ENSMUSG00000109171 Gm45548 Il18bp Trim21 Gm45527 Gm45471 Trim30a Apbb1 Arfip2 ENSMUSG00000089847 Gm45799 Ppfibp2 Eif3f Akip1 Wee1 ENSMUSG00000106046 Far1 Gm45615
Psma1 ENSMUSG00000108650 Syt17 Gm44652 Itpripl2 Ccp110 Vps35l ENSMUSG00000108979 Acsm5 Ldaf1 Mosmo ENSMUSG00000097343 Polr3e ENSMUSG00000053358 ENSMUSG00000053081 Usp31 Ndufab1 Dctn5 Palb2 Rbbp6 ENSMUSG00000108452 Aqp8 Zkscan2 Nsmce1 Katnip
Gtf3c1 Gm17136 Cln3 Apobr Nupr1 Sult1a1 Tbx6 Kctd13 Kif22 Cd2bp2 Zfp747 Zfp629 Gm39090 Orai3 Prss36 Fus Rusf1 Tial1 Bag3 Mcmbp Fgfr2 Bub3 Insyn2a Bnip3 Gm9358
Cyp2e1 Gm45299 Phrf1 Irf7 Cend1 Gm10575 Tollip Mob2 ENSMUSG00000109936 Tnnt3 Igf2 Tspan32os Cd81 R74862 Tssc4 ENSMUSG00000101360 Slc67a1 Phlda2 Cars1 ENSMUSG00000086828 Dhcr7 Ppfia1 Camsap3 Xab2 Pet100
ENSMUSG00000089956 Elavl1 Efnb2 ENSMUSG00000040467 Arglu1 Mir7654 4933430N04Rik Lig4 4833411C07Rik ENSMUSG00000109291 3930402G23Rik Gm45042 ENSMUSG00000085573 ENSMUSG00000109582 Gm15348 F7 Proz Tfdp1 Rasa3 ENSMUSG00000068631 Fbxo25 Gm5907 Defb1 Nek5 Nek3
Ido2 ENSMUSG00000084543 Lsm1 Bag4 Gm45411 Thap1 ENSMUSG00000087981 ENSMUSG00000110351 Brf2 Got1l1 Rnf122 Nrg1 Ubxn8 Prag1 Gm10683 Fgf20 Mir7666 Pdgfrl F11 Cyp4v3 Lrp2bp Acsl1 Cenpu Ing2 ENSMUSG00000074357
Cdkn2aip E030037K01Rik Neil3 Vegfc Hpgd Hdnr Galntl6 Mfap3l Gm45651 ENSMUSG00000045746 1700001D01Rik Klhl2 Tmem192 Nat2 1700125H03Rik Ints10 Atp6v1b2 Slc18a1 Gm10033 Gm25661 Tssk6 Gm45546 Gdf15 Jund Gm3336
Ccdc124 Rpl18a Colgalt1 Tpm4 F2rl3 ENSMUSG00000110429 Arhgap10 ENSMUSG00000097882 Tmem184c Gm8079 Gab1 ENSMUSG00000109587 Usp38 Elmod2 Scoc Ndufb7 ENSMUSG00000110580 Gipc1 Asf1b Gm10644 Samd1 Gadd45gip1 Farsa Gcdh Dhps
Zfp791 Gpt2 Dnaja2 Lonp2 Gm27016 Gm45504 Sall1 Crnde Ces1b Ces1c Ces1d Amfr ENSMUSG00000110524 Arl2bp Cngb1 ENSMUSG00000110661 Dync1li2 ENSMUSG00000110630 Pdp2 Ciao2b ENSMUSG00000110479 Ces3b B3gnt9 Agrp Gm5914
Pard6a Acd Chtf8 Vps4a Gm16208 Cog8 Nip7 ENSMUSG00000102271 Cyb5b Nqo1 Nob1 Gm20686 Zfp821 Phlpp2 Gm17344 Tat Il34 ENSMUSG00000085068 Tmem231 Adat1 Gm30052 Maf Cmc2 Cenpn Gcsh
Cmip Hsd17b2 ENSMUSG00000110494 Mlycd ENSMUSG00000110453 6430548M08Rik Gm45833 Klhdc4 ENSMUSG00000077421 Rnf166 Ctu2 Trappc2l Galns A530010L16Rik Acsf3 Gm39271 Ankrd11 Vps9d1 Zfp276 Tcf25 Gm45865 Ccsap Fam89a Egln1 Coa6
Tarbp1 Gm31718 Gm32856 Cwf19l2 Casp12 Mmp13 Birc2 Cep57 Fam76b Gm47564 Cwc15 Kdm4d ENSMUSG00000111085 Mre11a Ankrd49 Vstm5 Zfp558 Zfp26 Zfp846 Fbxl12 Ubl5 Ppan Fdx2 Gm49373 Tyk2
ENSMUSG00000097439 S1pr5 Kri1 Kank2 Angptl8 Swsap1 Prkcsh Odad3 Zfp653 Gm16845 Gm49318 Acp5 Zfp872 Zfp810 Anln Matcap2 Dpy19l1 Gm47772 E130101E03Rik Herpud2 Gm29642 Vps26b Ncapd3 Zbtb44 ENSMUSG00000111673
Prdm10 Nfrkb Gm8162 Tirap Rpusd4 Sir2l1 ENSMUSG00000066771 Ei24 Msantd2 Esam Gm35835 Sc5d A030010E16Rik Gm30373 Rnf26 Gm26737 Gm49380 Hinfp Vps11 Hyou1 ENSMUSG00000111088 Mir7085 Rps25 Trappc4 Gm47232
Ddx6 Kmt2a Cd3g Cd3d Mpzl3 Gm48840 Mir7086 Pcsk7 Rnf214 Apoc3 Ttc12 Pts Gm47077 Fdxacb1 Cfap68 Alg9 Gm25558 2010007H06Rik Pou2af3 Pou2af2 Cul5 Gm16124 Hykk Rcn2 Tspan3
